Organism: Homo sapiens
Source: MSigDB 2026.2.Hs, GO biological process

Members (182):
ACAP2, ACSL3, ACTN2, AKAP5, ALDH7A1, AMN, ANK3, ANKRD27, ANKRD50, ANXA13, ARF6, ARFGEF2, ARFRP1, ARHGAP1, ARHGAP44, ARHGAP8, ARL3, ARL4C, ATP2C1, ATP6AP1, ATP9A, BBS1, BBS2, BLTP1, BLZF1,
CAPN10, CATSPERT, CCDC22, CCDC93, CEP19, CLN3, CMTM6, CNST, COMMD1, COMMD10, COMMD2, COMMD3, COMMD4, COMMD5, COMMD6, COMMD7, COMMD8, COMMD9, CPLX1, CSK, DEF6, DENND10, DENND1A, DENND1B, DENND1C,
DNAJC13, DYNC1LI1, EHBP1, EHBP1L1, EHD1, EHD2, EHD3, EHD4, EIPR1, ENTR1, EPS15, EXOC1, EXOC2, EXOC4, EXOC6, EXOC6B, EXOC8, GGA1, GGA2, GGA3, GOLGA4, GOLGA7, GOLPH3, GOLPH3L, GOPC,
GRIP1, GRIP2, GRIPAP1, HGS, INPP5F, KIF13A, KRT18, LLGL1, LLGL2, LMTK2, LRRC7, LYPLA1, LYPLAL1, MACF1, MIA2, MICALL1, MICALL2, MTMR4, MYO1D, NDRG4, NSF, NSG1, OPTN, OSBPL5, PHAF1,
PKDCC, PLA2G3, PLA2G4E, POPDC1, PREPL, PTPN23, RAB10, RAB11A, RAB11B, RAB11FIP3, RAB11FIP4, RAB12, RAB13, RAB14, RAB17, RAB26, RAB31, RAB34, RAB35, RAB3IP, RAB7A, RAB8A, RAB8B, RABEP1, RACK1,
RSC1A1, SACM1L, SCRIB, SEC16A, SEC23A, SH3TC2, SNAP23, SNF8, SNX12, SNX17, SNX27, SNX3, SNX30, SNX31, SNX4, SNX7, SORL1, SORT1, SPTBN1, STEAP2, STX12, STX16, STX3, STX6, STX7,
STX8, STXBP5, STXBP5L, SYS1, TM9SF4, TRARG1, VAMP2, VAMP4, VAMP5, VAMP7, VAMP8, VPS13B, VPS26A, VPS26B, VPS26C, VPS29, VPS35, VPS35L, VPS39, VPS50, VPS51, VPS52, VPS53, VPS54, VTI1A,
VTI1B, WASH3P, WASH6P, WASHC1, WASHC2C, WIPF3, ZDHHC2

Set: GOBP_VESICLE_MEDIATED_TRANSPORT_TO_THE_PLASMA_MEMBRANE
vesicle-mediated transport to the plasma membrane
Exact source: GO:0098876
